Organism: Caenorhabditis elegans
Source: Alliance of Genome Resources curated wild-type expression

Genes expressed here (31):
- unc-3 (Transcription factor unc-3): (Nematoda Life Stage, in situ reporter) PMID:26705699
- zfh-2 (Zinc Finger and Homeobox;Zinc finger homeobox protein 4;Zinc finger protein): (L4 larva Ce, expression assay) PMID:32814896
- oig-1 (Immunoglobulin domain-containing protein oig-1): (Nematoda Life Stage, in situ reporter) PMID:33378642
- unc-17 (Vesicular acetylcholine transporter unc-17): (Nematoda Life Stage, in situ reporter) PMID:26705699
- php-3 (Homeobox protein php-3): (L4 larva Ce, expression assay) PMID:32814896
- ceh-100 (Homeobox domain-containing protein): (L4 larva Ce, expression assay) PMID:32814896
- inx-19 (Innexin-19): (Nematoda Life Stage, in situ reporter) PMID:33378642
- ceh-44 (Homeobox protein cut-like ceh-44): (L4 larva Ce, expression assay) PMID:32814896
- mpz-1 (PDZ domain-containing protein): (Nematoda Life Stage, in situ reporter) PMID:16890216
- ceh-82 (Homeobox domain-containing protein): (L4 larva Ce, in situ reporter) PMID:32814896
- ceh-74 (Homeobox domain-containing protein): (L4 larva Ce, in situ reporter) PMID:32814896
- pdf-1 (Pigment dispersing factor homolog pdf-1): (Nematoda Life Stage, in situ reporter) PMID:23143519; (Nematoda Life Stage, in situ reporter) PMID:33378642
- lim-7 (LIM/homeobox protein lim-7): (L4 larva Ce, in situ reporter) PMID:32814896
- ceh-21 (Homeobox protein ceh-21): (L4 larva Ce, in situ reporter) PMID:32814896
- mps-3 (MiRP K channel accessory Subunit): (Nematoda Life Stage, in situ reporter) PMID:15799965
- ceh-41 (Homeobox domain-containing protein): (L4 larva Ce, in situ reporter) PMID:32814896
- ceh-48 (One cut domain family member): (L4 larva Ce, in situ reporter) PMID:32814896
- lin-41 (Protein lin-41): (Nematoda Life Stage, expression assay) PMID:35622497
- lin-29 (C2H2-type domain-containing protein;Zinc finger transcription factor lin-29): (adult Ce, expression assay) PMID:30599092; (L4 larva Ce, expression assay) PMID:30599092
- zag-1 (Zinc finger E-box-binding homeobox protein zag-1): (L4 larva Ce, in situ reporter) PMID:32814896
- ceh-30 (Homeobox protein ceh-30): (L4 larva Ce, in situ reporter) PMID:32814896
- ceh-39 (Homeobox protein ceh-39): (L4 larva Ce, in situ reporter) PMID:32814896
- acr-5 (Acetylcholine receptor subunit alpha-type acr-5): (Nematoda Life Stage, in situ reporter) PMID:33378642
- ceh-58 (Homeobox domain-containing protein): (L4 larva Ce, expression assay) PMID:32814896
- unc-73 (CRAL-TRIO domain-containing protein;DH domain-containing protein;Rho guanine nucleotide exchange factor 26;Triple functional domain protein): (Nematoda Life Stage, in situ reporter) PMID:9529254
- ceh-14 (LIM/homeobox protein ceh-14): (Nematoda Life Stage, in situ reporter) PMID:33378642; (Nematoda Life Stage, in situ reporter) PMID:23608457; 3 more
- ceh-9 (Homeobox protein ceh-9): (L4 larva Ce, in situ reporter) PMID:32814896
- flp-7 (TPMQRSSMVRF-amide 2): (Nematoda Life Stage, in situ reporter) PMID:33378642
- nob-1 (Homeobox protein nob-1): (L4 larva Ce, in situ reporter) PMID:32814896
- ceh-88 (Homeobox domain-containing protein): (L4 larva Ce, in situ reporter) PMID:32814896
- ceh-38 (Homeobox protein ceh-38;One cut domain family member): (L4 larva Ce, in situ reporter) PMID:32814896

Structure: PVNR
Interneuron/motor neuron, posterior ventral cord, few synapses
Identifier: WBbt:0004083
Parent terms: is a lumbar right ganglion neuron; is a PVN
